microRNA set: astrocyte development (GO:0014002)
Species: Mus musculus
Database: miEAA, GO Annotations indirect mature

microRNAs (35):
mmu-let-7b-5p, mmu-let-7e-5p, mmu-miR-124-5p, mmu-miR-136-5p, mmu-miR-182-5p, mmu-miR-1929-5p, mmu-miR-1958, mmu-miR-19b-3p, mmu-miR-1b-5p, mmu-miR-203-3p, mmu-miR-223-3p, mmu-miR-24-3p, mmu-miR-26a-5p, mmu-miR-27a-3p, mmu-miR-297a-5p, mmu-miR-301b-3p, mmu-miR-3097-5p, mmu-miR-30e-5p, mmu-miR-324-3p, mmu-miR-340-5p, mmu-miR-3473c, mmu-miR-34a-3p, mmu-miR-34a-5p, mmu-miR-362-5p, mmu-miR-363-5p,
mmu-miR-425-5p, mmu-miR-466b-3p, mmu-miR-466c-3p, mmu-miR-466f-3p, mmu-miR-466m-3p, mmu-miR-466o-3p, mmu-miR-466p-3p, mmu-miR-758-3p, mmu-miR-7b-5p, mmu-miR-9-5p
